# xanthinuria

Organism: Homo sapiens
Source: DISEASES (Jensen lab), knowledge channel; confidence from 1 to 5

A purine-pyrimidine metabolic disorder characterized by deficiency of xanthine oxidase, resulting in excretion of large amounts of xanthine in the urine and the formation of xanthine stones.

Genes annotated directly (2):
- XDH (xanthine dehydrogenase): confidence 5, MedlinePlus
- MOCOS (molybdenum cofactor sulfurase): confidence 5, MedlinePlus

Identifier: DOID:0060236
Synonyms: classic xanthinuria; deficiency of xanthine oxidase; hereditary xanthinuria; xanthine dehydrogenase deficiency; xanthine oxidase deficiency; XDH deficiency
Parent terms: is a autosomal recessive disease; is a purine-pyrimidine metabolic disorder
